# aldosterone signaling pathway

Organism: Rattus norvegicus
Source: Rat Genome Database Pathway Ontology annotations
Evidence codes: IEA electronic annotation; IMP mutant phenotype; ISO sequence orthology

Aldosterone signaling through the mineralocorticoid receptor plays an important role in the balance of fluids and electrolytes in the body. Its biosynthesis is primarily regulated by the renin-angiotensin system and potassium ions concentration.

Genes annotated directly (21):
- Ncor1 (nuclear receptor co-repressor 1): ISO PMID:21784126
- Hsp90aa1 (heat shock protein 90 alpha family class A member 1): ISO PMID:21784126
- Daxx (death-domain associated protein): ISO PMID:21784126
- Faf1 (Fas associated factor 1): ISO PMID:21784126
- Fkbp5 (FKBP prolyl isomerase 5): ISO PMID:21784126
- Ppargc1a (PPARG coactivator 1 alpha): ISO PMID:21784126
- Jak2 (Janus kinase 2): IMP PMID:15932931
- Ube2i (ubiquitin-conjugating enzyme E2I): ISO PMID:21784126
- Ptges3 (prostaglandin E synthase 3): ISO PMID:21784126
- Nfyc (nuclear transcription factor Y subunit gamma): ISO PMID:21784126
- Ncor2 (nuclear receptor co-repressor 2): ISO PMID:21784126
- Hsp90ab1 (heat shock protein 90 alpha family class B member 1): ISO PMID:21784126
- Ncoa1 (nuclear receptor coactivator 1): ISO PMID:21784126
- Ell (elongation factor for RNA polymerase II): ISO PMID:21784126
- Ncoa2 (nuclear receptor coactivator 2): ISO PMID:21784126
- Crebbp (CREB binding lysine acetyltransferase): ISO PMID:21784126
- Dhx9 (DExH-box helicase 9): ISO PMID:21784126
- Casp8ap2 (caspase 8 associated protein 2): ISO PMID:21784126
- Nr3c2 (nuclear receptor subfamily 3, group C, member 2): IEA from KEGG; ISO PMID:21784126
- Fkbp4 (FKBP prolyl isomerase 4): ISO PMID:21784126
- Pias1 (protein inhibitor of activated STAT, 1): ISO PMID:21784126

Genes annotated directly: IEA from KEGG (42):
Irs4, Irs1, Pik3r2, Nedd4l, Sgk1, Scnn1a, Atp1b4, Irs3, Pik3r1, Igf1, Ins1, Hsd11b2, Insr, Atp1b3, Pik3cb, Pik3ca, Irs2, Prkcg, Scnn1g, Pdpk1, Sfn, Prkca, Pik3cd, Mapk1, Fxyd2,
Atp1b1, Ins2, Pik3r5, Nherf2, Atp1a3, Scnn1b, Atp1a1, Pik3r3, Atp1a4, Kcnj1, Mapk3, Atp1a2, Fxyd4, Prkcb, Atp1b2, Kras, Hsd11b1

Identifier: PW:0000568
Parent terms: is a transcription factor mediated signaling pathway; is a mineralocorticoid signaling pathway; is a transcription pathway via transcription factor mediated signaling
